# Renal tubular epithelial necrosis

Organism: Homo sapiens
Source: Human Phenotype Ontology gene annotations

Coagulative necrosis of tubular epithelial cells, defined as cells with increased cytoplasmic eosinophilia and nucleus that has a condensed chromatin pattern with fuzzy nuclear contour or has barely visible nuclear basophilic staining. The extent of cortical tubular necrosis is scoredsemiquantitatively as none, mild (less than 25% tubules with necrosis), moderate (25-50 percent), and severe (over 50%).

Genes with this phenotype in their diseases (5):
- SLC22A12 (solute carrier family 22 member 12): hypouricemia, renal 1 (OMIM:220150, 2/2)
- LAMC2 (laminin subunit gamma 2): Severe generalized junctional epidermolysis bullosa (ORPHA:79404, occasional)
- CPT2 (carnitine palmitoyltransferase 2): Carnitine palmitoyl transferase II deficiency, myopathic form (ORPHA:228302, occasional); Carnitine palmitoyl transferase II deficiency, neonatal form (ORPHA:228308, occasional)
- LAMB3 (laminin subunit beta 3): Severe generalized junctional epidermolysis bullosa (ORPHA:79404, occasional)
- LAMA3 (laminin subunit alpha 3): Severe generalized junctional epidermolysis bullosa (ORPHA:79404, occasional)

Identifier: HP:0008682
Synonyms: Acute tubular necrosis; Renal tubular necrosis
Parent terms: is a Abnormal renal tubule morphology; is a Renal necrosis
